# L-citrulline biosynthetic process

Organism: Schizosaccharomyces pombe
Source: Gene Ontology annotations
Aspect: biological process
Evidence codes: IBA biological aspect of ancestor

The chemical reactions and pathways resulting in the formation of L-citrulline, N5-carbamoyl-L-ornithine, an alpha amino acid not found in proteins.

Genes annotated directly (1):
- arg3 (ornithine carbamoyltransferase Arg3): involved in, IBA

Identifier: GO:0019240
Synonyms: citrulline anabolism; citrulline biosynthesis; citrulline formation; citrulline synthesis
Parent terms: is a amino acid biosynthetic process; is a non-proteinogenic amino acid biosynthetic process
